GO term: basement membrane assembly
Species: Gallus gallus
Database: Gene Ontology annotations
Description: The aggregation, arrangement and bonding together of a set of components to form a basement membrane, a part of the extracellular region that consists of a thin layer of dense material found in various animal tissues interposed between the cells and the adjacent connective tissue.
Identifier: GO:0070831
Parent terms: is a basement membrane organization; is a extracellular matrix assembly
Aspect: biological process
Evidence codes: IBA biological aspect of ancestor; IEA electronic annotation

Genes annotated directly (1):
- PXDN (peroxidasin): involved in, IBA; IEA

Genes annotated directly: involved in, IBA (8):
A0A8V0ZAN4 LAMB1 LAMB2 LAMB4 LOC101748153 NTN4 NTN4L PCMTD2
